Organism: Homo sapiens
Source: Rat Genome Database disease ontology annotations
Evidence codes: EXP inferred from experiment; IEP expression pattern; ISO sequence orthology

Genes annotated directly (9):
- CCL2 (C-C motif chemokine ligand 2): ISO PMID:24631631
- CCL7 (C-C motif chemokine ligand 7): disease progression, IEP PMID:20646081
- CCR2 (C-C motif chemokine receptor 2): ISO PMID:24631631
- CIITA (class II major histocompatibility complex transactivator): ISO PMID:20478458
- CXCR2 (C-X-C motif chemokine receptor 2): ISO PMID:22341067
- FGF2 (fibroblast growth factor 2): EXP from CTD PMID:16631837
- IL17A (interleukin 17A): ISO PMID:19166776
- TBX21 (T-box transcription factor 21): severity, ISO PMID:34916766
- TNFRSF11B (TNF receptor superfamily member 11b): treatment, ISO PMID:32436602

Further genes annotated to more specific terms (2):
CCR3 ELANE

Disease: periapical periodontitis
Inflammation of the PERIAPICAL TISSUE. It includes general, unspecified, or acute nonsuppurative inflammation. Chronic nonsuppurative inflammation is PERIAPICAL GRANULOMA. Suppurative inflammation is PERIAPICAL ABSCESS.
Identifier: DOID:823
Synonyms: Acute Nonsuppurative Periodontitis; Apical Periodontitis
Parent terms: is a periodontitis; is a Periapical Diseases
Child terms with annotated genes: suppurative periapical periodontitis (1); periapical granuloma (3)
